Relations of Homo sapiens RPL36AL in curated interaction databases, through Pathway Commons

RPL36AL interacts with AATF (BioGRID) [PMID 33961781]; ABT1 (BioGRID) [PMID 33961781]; ADARB1 (BioGRID) [PMID 33961781]; AGR2 (BioGRID) [PMID 30575818]; ANLN (BioGRID) [PMID 31586073]; ANOS1 (BioGRID) [PMID 33961781]; APOBEC3D (BioGRID) [PMID 33961781]; BHLHA15 (IntAct/BioGRID) [PMID 28514442, 33961781]; BTF3 (BioGRID) [PMID 33644029]; C1orf35 (BioGRID) [PMID 33961781]; C7orf25 (IntAct/BioGRID) [PMID 21900206]; C8orf33 (BioGRID) [PMID 33961781]; CAPZB (BioGRID) [PMID 35271311]; CBX6 (BioGRID) [PMID 33961781]; CCDC137 (BioGRID) [PMID 33961781]; CCDC59 (IntAct/BioGRID) [PMID 28514442, 33961781]; CDC14B (BioGRID) [PMID 27432908]; CDH1 (BioGRID) [PMID 25468996]; CDX1 (IntAct/BioGRID) [PMID 28514442, 33961781]; CHERP (BioGRID) [PMID 33961781]; CIAO1 (IntAct/BioGRID) [PMID 24981860]; CLEC3A (IntAct/BioGRID) [PMID 28514442, 33961781]; COL2A1 (BioGRID) [PMID 33961781]; CTCF (BioGRID) [PMID 33961781]; DCAF1 (BioGRID) [PMID 33961781].
RPL36AL interacts with DDRGK1 (BioGRID) [PMID 32807901]; DDX21 (BioGRID) [PMID 33961781]; DDX24 (BioGRID) [PMID 33961781]; DDX60 (IntAct) [PMID 30833792]; DGCR8 (BioGRID) [PMID 33961781]; DGKZ (BioGRID) [PMID 33961781]; DHX8 (IntAct/BioGRID) [PMID 26186194, 28514442, 33961781]; DICER1 (BioGRID) [PMID 33961781]; DOT1L (BioGRID) [PMID 35850772]; DRICH1 (IntAct/BioGRID) [PMID 26186194, 28514442, 33961781]; DUSP11 (BioGRID) [PMID 27432908]; E2F1 (IntAct) [PMID 34591642]; E4F1 (IntAct/BioGRID) [PMID 28514442, 33961781]; ECT2 (BioGRID) [PMID 31586073]; EPHA1 (BioGRID) [PMID 35384245]; ESR1 (IntAct/BioGRID) [PMID 21182203, 21182205, 31527615]; ESR2 (IntAct/BioGRID) [PMID 21182203, 29509190]; EZH1 (BioGRID) [PMID 33961781]; FAN1 (BioGRID) [PMID 27432908]; FGF13 (BioGRID) [PMID 33961781]; FGF17 (BioGRID) [PMID 33961781]; FGFBP1 (BioGRID) [PMID 33961781]; FOLR1 (BioGRID) [PMID 34185411]; FTL (BioGRID) [PMID 33961781]; FTSJ1 (BioGRID) [PMID 33961781].
RPL36AL interacts with GADD45GIP1 (BioGRID) [PMID 33961781]; GAR1 (BioGRID) [PMID 33961781]; GLYR1 (BioGRID) [PMID 33961781]; GNL2 (BioGRID) [PMID 33961781]; GNL3 (BioGRID) [PMID 33961781]; GSK3A (BioGRID) [PMID 27684187]; GSK3B (IntAct/BioGRID) [PMID 21900206]; H1-1 (IntAct/BioGRID) [PMID 26186194, 28514442, 33961781]; H1-3 (BioGRID) [PMID 33961781]; H1-4 (BioGRID) [PMID 33961781]; H1-5 (BioGRID) [PMID 33961781]; H1-6 (IntAct/BioGRID) [PMID 28514442, 33961781]; H1-7 (BioGRID) [PMID 33961781]; H2AB2 (BioGRID) [PMID 33961781]; H2AB3 (BioGRID) [PMID 33961781]; H2AC11 (BioGRID) [PMID 33961781]; H2AC13 (BioGRID) [PMID 33961781]; H2AC15 (BioGRID) [PMID 33961781]; H2AC16 (BioGRID) [PMID 33961781]; H2AC17 (BioGRID) [PMID 33961781]; H2AC4 (BioGRID) [PMID 33961781]; H2AC8 (BioGRID) [PMID 33961781]; H2AZ1 (BioGRID) [PMID 33961781]; HEXIM1 (BioGRID) [PMID 29845934]; HJURP (BioGRID) [PMID 33961781].
RPL36AL interacts with HNRNPCL1 (BioGRID) [PMID 33961781]; HSPA1A (BioGRID) [PMID 32687490]; HSPA1B (BioGRID) [PMID 32687490]; HSPA7 (BioGRID) [PMID 32687490]; HSPB2 (IntAct/BioGRID) [PMID 26465331]; IKZF5 (IntAct/BioGRID) [PMID 28514442, 33961781]; ILF3 (BioGRID) [PMID 33961781]; IPO5 (BioGRID) [PMID 33961781]; IPO7 (BioGRID) [PMID 33961781]; KBTBD6 (BioGRID) [PMID 33961781]; KBTBD7 (BioGRID) [PMID 33961781]; KIF11 (IntAct/BioGRID) [PMID 26496610]; KIF14 (BioGRID) [PMID 31586073]; KIF20A (BioGRID) [PMID 31586073]; KLF15 (BioGRID) [PMID 35140242]; KLF16 (BioGRID) [PMID 35140242]; KLF3 (BioGRID) [PMID 35140242]; KLF8 (BioGRID) [PMID 35140242]; KMT5C (IntAct/BioGRID) [PMID 24981860]; KNOP1 (BioGRID) [PMID 33961781]; KRI1 (BioGRID) [PMID 33961781]; KRR1 (BioGRID) [PMID 33961781]; KRTAP10-7 (IntAct/BioGRID) [PMID 25416956]; L1TD1 (IntAct) [PMID 25702638]; LARP1 (BioGRID) [PMID 33961781].
RPL36AL interacts with LARP1B (BioGRID) [PMID 33961781]; LARP7 (BioGRID) [PMID 29845934, 33961781]; LIN28A (IntAct/BioGRID) [PMID 33961781, 34816099]; LIN28B (BioGRID) [PMID 33961781]; LLPH (BioGRID) [PMID 33961781]; LNX1 (BioGRID) [PMID 29121065]; LRP1B (BioGRID) [PMID 33961781]; LRRC1 (BioGRID) [PMID 33961781]; LRRK2 (IntAct) [PMID 31046837]; LTBP2 (BioGRID) [PMID 33961781]; LTV1 (BioGRID) [PMID 33961781]; LUC7L (BioGRID) [PMID 33961781]; LYAR (BioGRID) [PMID 33961781]; MAFB (BioGRID) [PMID 31822558]; MAGEB2 (BioGRID) [PMID 33961781]; MAK16 (BioGRID) [PMID 33961781]; MAP2K3 (BioGRID) [PMID 36736316]; MAP7D1 (BioGRID) [PMID 33961781]; MAS1L (BioGRID) [PMID 33961781]; MDK (IntAct/BioGRID) [PMID 28514442, 33961781]; MDM2 (BioGRID) [PMID 33961781]; MEN1 (BioGRID) [PMID 35850772]; MEPCE (BioGRID) [PMID 29845934]; MICB (IntAct) [PMID 30833792]; MKI67 (IntAct/BioGRID) [PMID 26949251].
RPL36AL interacts with MPHOSPH10 (BioGRID) [PMID 33961781]; MRPL10 (IntAct/BioGRID) [PMID 28514442, 33961781]; MRPL13 (BioGRID) [PMID 33961781]; MRPL16 (BioGRID) [PMID 33961781]; MRPL18 (BioGRID) [PMID 33961781]; MRPL24 (BioGRID) [PMID 33961781]; MRPL28 (BioGRID) [PMID 33961781]; MRPL3 (BioGRID) [PMID 33961781]; MRPL30 (BioGRID) [PMID 33961781]; MRPL35 (BioGRID) [PMID 33961781]; MRPL40 (BioGRID) [PMID 33961781]; MRPL46 (BioGRID) [PMID 33961781]; MRPL51 (BioGRID) [PMID 33961781]; MRPL52 (BioGRID) [PMID 33961781]; MRPL53 (BioGRID) [PMID 33961781]; MRPS10 (BioGRID) [PMID 33961781]; MRPS11 (BioGRID) [PMID 33961781]; MRPS2 (BioGRID) [PMID 33961781]; MRPS24 (BioGRID) [PMID 33961781]; MRPS25 (BioGRID) [PMID 33961781]; MRPS26 (BioGRID) [PMID 33961781]; MRPS30 (IntAct/BioGRID) [PMID 26186194, 28514442, 33961781]; MRPS33 (BioGRID) [PMID 33961781]; MRPS34 (BioGRID) [PMID 33961781]; MRPS5 (BioGRID) [PMID 33961781].
RPL36AL interacts with MRPS7 (BioGRID) [PMID 33961781]; MRPS9 (BioGRID) [PMID 33961781]; MYC (BioGRID) [PMID 35013218]; MYCN (BioGRID) [PMID 35013218]; NAP1L1 (IntAct/BioGRID) [PMID 26186194, 28514442, 33961781]; NAP1L4 (BioGRID) [PMID 33961781]; NDUFAF5 (BioGRID) [PMID 33961781]; NF2 (IntAct/BioGRID) [PMID 24981860]; NHLH1 (BioGRID) [PMID 35140242]; NIFK (BioGRID) [PMID 33961781]; NOL10 (BioGRID) [PMID 33961781]; NOP10 (BioGRID) [PMID 33961781]; NOP2 (BioGRID) [PMID 33961781]; NOTCH2 (BioGRID) [PMID 33961781]; NPM1 (IntAct/BioGRID) [PMID 26186194, 28514442, 33961781]; NPM3 (BioGRID) [PMID 33961781]; NR2C2 (BioGRID) [PMID 30463901]; NR3C1 (BioGRID) [PMID 31182584]; NRAS (BioGRID) [PMID 30639242]; NRDC (BioGRID) [PMID 33961781]; NUDT13 (BioGRID) [PMID 33961781]; OBSL1 (BioGRID) [PMID 31343991]; OR2A4 (BioGRID) [PMID 33961781]; OSBPL3 (BioGRID) [PMID 33961781]; PAK4 (IntAct) [PMID 29100370].
RPL36AL interacts with PCDH7 (BioGRID) [PMID 36762613]; PDCD11 (BioGRID) [PMID 33961781]; PDGFB (IntAct/BioGRID) [PMID 28514442, 33961781]; PLEKHA4 (BioGRID) [PMID 31091453]; POP1 (BioGRID) [PMID 33961781]; PPM1G (BioGRID) [PMID 33961781]; PRC1 (BioGRID) [PMID 31586073]; PRKN (BioGRID) [PMID 35256949]; PRKRA (BioGRID) [PMID 33961781]; PRPF6 (BioGRID) [PMID 34133714]; PRR3 (BioGRID) [PMID 33961781]; PTCD3 (BioGRID) [PMID 33961781]; PTP4A1 (BioGRID) [PMID 27432908]; PTPN6 (BioGRID) [PMID 27432908]; PURG (BioGRID) [PMID 33961781]; PYHIN1 (BioGRID) [PMID 28077445]; RARA (BioGRID) [PMID 26186194, 28514442, 33961781]; RBM28 (BioGRID) [PMID 33961781]; RBM34 (IntAct/BioGRID) [PMID 28514442, 33961781]; RBM4 (IntAct/BioGRID) [PMID 28514442, 33961781]; RBM42 (BioGRID) [PMID 35271311]; RBM4B (BioGRID) [PMID 33961781]; RBM8A (BioGRID) [PMID 35271311]; RC3H1 (BioGRID) [PMID 30209976]; RC3H2 (BioGRID) [PMID 30209976].
RPL36AL interacts with REXO4 (BioGRID) [PMID 33961781]; RHOA (BioGRID) [PMID 31871319]; RHOF (BioGRID) [PMID 31871319]; RHOJ (BioGRID) [PMID 31871319]; RIOK1 (BioGRID) [PMID 21081503]; RNF113A (BioGRID) [PMID 35819319]; RNGTT (BioGRID) [PMID 27432908]; RPF1 (BioGRID) [PMID 33961781]; RPL10A (IntAct/BioGRID) [PMID 26186194, 28514442, 33961781]; RPL11 (BioGRID) [PMID 33961781]; RPL13A (BioGRID) [PMID 33961781]; RPL14 (IntAct/BioGRID) [PMID 26186194, 28514442, 33961781]; RPL15 (BioGRID) [PMID 33961781]; RPL17 (BioGRID) [PMID 33961781]; RPL18A (BioGRID) [PMID 33961781]; RPL19 (BioGRID) [PMID 33961781]; RPL23A (BioGRID) [PMID 33961781]; RPL26 (BioGRID) [PMID 33961781]; RPL26L1 (BioGRID) [PMID 33961781]; RPL27 (BioGRID) [PMID 33961781]; RPL27A (BioGRID) [PMID 26344197, 33961781]; RPL28 (BioGRID) [PMID 33961781]; RPL3 (BioGRID) [PMID 26344197, 33961781]; RPL30 (BioGRID) [PMID 33961781]; RPL31 (BioGRID) [PMID 33961781].
RPL36AL interacts with RPL35 (BioGRID) [PMID 33961781]; RPL35A (BioGRID) [PMID 26344197]; RPL36 (BioGRID) [PMID 33961781]; RPL36A-HNRNPH2 (IntAct) [PMID 27184079]; RPL37A (IntAct/BioGRID) [PMID 28514442, 33961781]; RPL4 (BioGRID) [PMID 33961781]; RPL5 (BioGRID) [PMID 33961781]; RPL7 (IntAct/BioGRID) [PMID 28514442, 33961781]; RPL7A (BioGRID) [PMID 33961781]; RPL8 (BioGRID) [PMID 33961781]; RPLP0 (BioGRID) [PMID 33961781]; RPS10 (BioGRID) [PMID 33961781]; RPS13 (BioGRID) [PMID 33961781]; RPS14 (IntAct/BioGRID) [PMID 28514442, 33961781]; RPS15 (BioGRID) [PMID 26344197, 33961781]; RPS16 (BioGRID) [PMID 33961781]; RPS19 (BioGRID) [PMID 33961781]; RPS27 (BioGRID) [PMID 26344197]; RPS27A (BioGRID) [PMID 33961781]; RPS3 (BioGRID) [PMID 33961781]; RPS4Y2 (BioGRID) [PMID 33961781]; RPS6 (BioGRID) [PMID 33961781]; RPS7 (IntAct/BioGRID) [PMID 28514442, 33961781]; RPS8 (BioGRID) [PMID 33961781]; RPSA2 (BioGRID) [PMID 33961781].
RPL36AL interacts with RRP12 (BioGRID) [PMID 33961781]; RRP1B (IntAct) [PMID 20926688]; RSBN1 (IntAct/BioGRID) [PMID 28514442, 33961781]; SDAD1 (BioGRID) [PMID 33961781]; SEC61B (BioGRID) [PMID 35271311]; SEMA3C (BioGRID) [PMID 33961781]; SET (IntAct/BioGRID) [PMID 28514442, 33961781]; SETD6 (BioGRID) [PMID 33961781]; SH3GL3 (IntAct/BioGRID) [PMID 31980649]; SH3GLB1 (IntAct) [PMID 20562859]; SHCBP1 (BioGRID) [PMID 33961781]; SKA3 (BioGRID) [PMID 33106477]; SNRNP70 (BioGRID) [PMID 29802200]; SNX7 (BioGRID) [PMID 33961781]; SORL1 (BioGRID) [PMID 33961781]; SRP14 (BioGRID) [PMID 33961781]; SRP19 (BioGRID) [PMID 35271311]; SRP68 (BioGRID) [PMID 35271311]; SRP72 (BioGRID) [PMID 35271311]; SRPK3 (BioGRID) [PMID 33961781]; SRSF12 (BioGRID) [PMID 33961781]; SRSF5 (BioGRID) [PMID 33961781]; STAU1 (BioGRID) [PMID 33961781]; SURF6 (BioGRID) [PMID 33961781]; TAF1D (IntAct/BioGRID) [PMID 21900206].
RPL36AL interacts with THAP3 (BioGRID) [PMID 33961781]; TNFRSF1B (BioGRID) [PMID 33961781]; TRIM25 (BioGRID) [PMID 29117863]; TRIM31 (BioGRID) [PMID 34650049]; TRIM37 (BioGRID) [PMID 32908313]; TRIM41 (BioGRID) [PMID 33961781]; TRIM67 (BioGRID) [PMID 36215168]; U2SURP (BioGRID) [PMID 33961781]; UBE2O (BioGRID) [PMID 33961781, 36273042]; UBL4A (BioGRID) [PMID 23246001]; UFL1 (BioGRID) [PMID 32807901]; UTP23 (BioGRID) [PMID 33961781]; UTP3 (BioGRID) [PMID 33961781]; WDR53 (BioGRID) [PMID 33961781]; WWP2 (BioGRID) [PMID 31048545]; YBX1 (BioGRID) [PMID 33961781]; YBX2 (BioGRID) [PMID 33961781]; ZBTB2 (BioGRID) [PMID 33301849]; ZBTB47 (BioGRID) [PMID 33961781]; ZBTB48 (IntAct/BioGRID) [PMID 28514442, 33961781]; ZC3H10 (BioGRID) [PMID 33961781]; ZC3H18 (BioGRID) [PMID 29298432]; ZC3H3 (IntAct/BioGRID) [PMID 26186194, 28514442, 33961781]; ZC3HAV1 (BioGRID) [PMID 33961781]; ZCRB1 (BioGRID) [PMID 33961781].
RPL36AL interacts with ZFP91 (BioGRID) [PMID 33961781]; ZNF22 (IntAct/BioGRID) [PMID 26186194, 28514442, 33961781]; ZNF490 (IntAct/BioGRID) [PMID 28514442, 33961781]; ZNF512 (BioGRID) [PMID 33961781]; ZNF574 (BioGRID) [PMID 33961781]; ZNF71 (IntAct/BioGRID) [PMID 28514442, 33961781]; ZNF768 (BioGRID) [PMID 33961781].